Gene set: PDX1
Species: Homo sapiens
Database: Enrichr library Transcription Factor PPIs
Set type: proteins that physically interact with the named protein or belong to its complex

Genes (36):
- ONECUT1 (one cut homeobox 1)
- PDB1
- ALK (ALK receptor tyrosine kinase)
- UBC (ubiquitin C)
- PRKDC (protein kinase, DNA-activated, catalytic subunit)
- PCIF1 (phosphorylated CTD interacting factor 1)
- HDAC1 (histone deacetylase 1)
- HIPK2 (homeodomain interacting protein kinase 2)
- CCT3 (chaperonin containing TCP1 subunit 3)
- PPT2 (palmitoyl-protein thioesterase 2)
- XRCC5 (X-ray repair cross complementing 5)
- SLC2A2 (solute carrier family 2 member 2)
- NFU1 (NFU1 iron-sulfur cluster scaffold)
- CSNK2A1 (casein kinase 2 alpha 1)
- PPA2 (inorganic pyrophosphatase 2)
- RRP1 (ribosomal RNA processing 1)
- PBX1 (PBX homeobox 1)
- HDAC2 (histone deacetylase 2)
- DLG4 (discs large MAGUK scaffold protein 4)
- XRCC6 (X-ray repair cross complementing 6)
- SPOP (speckle type BTB/POZ protein)
- MNX1 (motor neuron and pancreas homeobox 1)
- GID8 (GID complex subunit 8 homolog)
- NEUROD1 (neuronal differentiation 1)
- PASK (PAS domain containing serine/threonine kinase)
- MAPK9 (mitogen-activated protein kinase 9)
- TCF3 (transcription factor 3)
- MAPK1 (mitogen-activated protein kinase 1)
- IAPP (islet amyloid polypeptide)
- GSK3B (glycogen synthase kinase 3 beta)
- HNF4A (hepatocyte nuclear factor 4 alpha)
- MEIS1 (Meis homeobox 1)
- FOXA2 (forkhead box A2)
- MAFA (MAF bZIP transcription factor A)
- CREB1 (cAMP responsive element binding protein 1)
- MAPK14 (mitogen-activated protein kinase 14)
